regulation of actin filament organization
Bos taurus, Gene Ontology annotations

Any process that modulates the frequency, rate or extent of actin filament organization.

Identifier: GO:0110053
Parent terms: is a regulation of actin cytoskeleton organization; is a regulation of supramolecular fiber organization
Regulates: regulates actin filament organization
Child terms with annotated genes: regulation of actin polymerization or depolymerization (94); regulation of actin filament bundle assembly (49); regulation of actin nucleation (21)
Aspect: biological process
Evidence codes: IEA electronic annotation

Genes annotated directly: involved in, IEA (7):
CSF3, E1BHJ0, FCHSD2, HAX1, PFN1, PIK3CA, XIRP2

Further genes annotated to more specific terms (144):
- ABITRAM (actin binding transcription modulator)
- ABL1 (ABL proto-oncogene 1, non-receptor tyrosine kinase)
- ACTG1 (actin gamma 1)
- ACTN2 (actinin alpha 2)
- ADD2 (adducin 2)
- ADD3 (adducin 3)
- ALOX15 (arachidonate 15-lipoxygenase)
- AP1AR (adaptor related protein complex 1 associated regulatory protein)
- APOA1 (apolipoprotein A1)
- ARF1 (ADP ribosylation factor 1)
- ARF6 (ADP ribosylation factor 6)
- ARFGEF1 (ADP ribosylation factor guanine nucleotide exchange factor 1)
- ARFIP1 (ADP ribosylation factor interacting protein 1)
- ARFIP2 (ADP ribosylation factor interacting protein 2)
- ARHGAP18 (Rho GTPase activating protein 18)
- ARHGAP35 (Rho GTPase activating protein 35)
- ARHGEF10 (Rho guanine nucleotide exchange factor 10)
- ARHGEF10L (Rho guanine nucleotide exchange factor 10 like)
- ARHGEF15 (Rho guanine nucleotide exchange factor 15)
- ARHGEF18 (Rho/Rac guanine nucleotide exchange factor 18)
- ARPC5 (actin related protein 2/3 complex subunit 5)
- ARPC5L (actin related protein 2/3 complex subunit 5 like)
- ARPIN (actin related protein 2/3 complex inhibitor)
- ASAP3 (ArfGAP with SH3 domain, ankyrin repeat and PH domain 3)
- AVIL (advillin)
- BAIAP2 (BAR/IMD domain containing adaptor protein 2)
- BAIAP2L1 (BAR/IMD domain containing adaptor protein 2 like 1)
- BAIAP2L2 (BAR/IMD domain containing adaptor protein 2 like 2)
- CAPG (capping actin protein, gelsolin like)
- CAPZA1 (capping actin protein of muscle Z-line subunit alpha 1)
- CAPZA2 (capping actin protein of muscle Z-line subunit alpha 2)
- CAPZA3 (capping actin protein of muscle Z-line subunit alpha 3)
- CAPZB (capping actin protein of muscle Z-line subunit beta)
- CARMIL3 (capping protein regulator and myosin 1 linker 3)
- CCDC88A (coiled-coil domain containing 88A)
- CCL11 (chemokine (C-C motif) ligand 11)
- CCL26 (C-C motif chemokine ligand 26)
- CDC42EP1 (CDC42 effector protein 1)
- CDC42EP2 (CDC42 effector protein 2)
- CDC42EP4 (CDC42 effector protein 4)
- CDC42EP5 (CDC42 effector protein 5)
- CFL2 (cofilin 2)
- CGNL1 (cingulin like 1)
- CORO1A (coronin 1A)
- CORO1B (coronin 1B)
- COTL1 (coactosin like F-actin binding protein 1)
- CRACD (capping protein inhibiting regulator of actin dynamics)
- CYFIP1 (cytoplasmic FMR1 interacting protein 1)
- CYFIP2 (cytoplasmic FMR1 interacting protein 2)
- CYRIA (CYFIP related Rac1 interactor A)
- CYRIB (CYFIP related Rac1 interactor B)
- DBNL (drebrin like)
- DLC1 (DLC1 Rho GTPase activating protein)
- DNAI3 (dynein axonemal intermediate chain 3)
- DSTN (destrin, actin depolymerizing factor)
- EPHA1 (EPH receptor A1)
- EPS8 (EGFR pathway substrate 8, signaling adaptor)
- EVL (Enah/Vasp-like)
- F11R (F11 receptor)
- F2RL1 (F2R like trypsin receptor 1)
- FER (FER tyrosine kinase)
- FHOD1 (formin homology 2 domain containing 1)
- GBA2 (glucosylceramidase beta 2)
- GMFB (glia maturation factor beta)
- GMFG (glia maturation factor gamma)
- GSN (gelsolin)
- HCLS1 (hematopoietic cell-specific Lyn substrate 1)
- HIP1R (huntingtin interacting protein 1 related)
- INPP5K (inositol polyphosphate-5-phosphatase K)
- ITGB1BP1 (integrin subunit beta 1 binding protein 1)
- KANK1 (KN motif and ankyrin repeat domains 1)
- KANK2 (KN motif and ankyrin repeat domains 2)
- KANK3 (KN motif and ankyrin repeat domains 3)
- KANK4 (KN motif and ankyrin repeat domains 4)
- LATS1 (large tumor suppressor kinase 1)
- LIMA1 (LIM domain and actin binding 1)
- LIMK1 (LIM domain kinase 1)
- LMOD1 (leiomodin 1)
- LMOD2 (leiomodin 2)
- LMOD3 (leiomodin 3)
- LPAR1 (lysophosphatidic acid receptor 1)
- MTPN (myotrophin)
- MYOC (myocilin)
- NCK1 (NCK adaptor protein 1)
- NCKAP1 (NCK associated protein 1)
- NCKAP1L (NCK associated protein 1 like)
- NF2 (NF2, moesin-ezrin-radixin like (MERLIN) tumor suppressor)
- NRP1 (neuropilin 1)
- PAK1 (p21 (RAC1) activated kinase 1)
- PAK2 (p21 (RAC1) activated kinase 2)
- PDXP (pyridoxal phosphatase)
- PFN2 (profilin 2)
- PFN3 (profilin 3)
- PHLDB2 (pleckstrin homology like domain family B member 2)
- PICK1 (protein interacting with PRKCA 1)
- PLEK (pleckstrin)
- PLEKHG2 (pleckstrin homology and RhoGEF domain containing G2)
- PLEKHH2 (pleckstrin homology, MyTH4 and FERM domain containing H2)
- PPM1E (protein phosphatase, Mg2+/Mn2+ dependent 1E)
- PPM1F (protein phosphatase, Mg2+/Mn2+ dependent 1F)
- PRKCD (protein kinase C delta)
- PRKCE (protein kinase C epsilon)
- PTK2B (protein tyrosine kinase 2 beta)
- PYCARD (PYD and CARD domain containing)
- RAB40B (RAB40B, member RAS oncogene family)
- RAC1 (Rac family small GTPase 1)
- RASA1 (RAS p21 protein activator 1)
- RHOC (ras homolog family member C)
- RHPN2 (rhophilin Rho GTPase binding protein 2)
- ROCK2 (Rho associated coiled-coil containing protein kinase 2)
- S100A10 (S100 calcium binding protein A10)
- SCIN (scinderin)
- SERPINF2 (serpin family F member 2)
- SFRP1 (secreted frizzled related protein 1)
- SH3BP1 (SH3 domain binding protein 1)
- SORBS3 (sorbin and SH3 domain containing 3)
- SPTB (spectrin beta, erythrocytic)
- SPTBN1 (spectrin beta, non-erythrocytic 1)
- SPTBN2 (spectrin beta, non-erythrocytic 2)
- SPTBN4 (spectrin beta, non-erythrocytic 4)
- SSH1 (slingshot protein phosphatase 1)
- SSH2 (slingshot protein phosphatase 2)
- SSH3 (slingshot protein phosphatase 3)
- SVIL (supervillin)
- SWAP70 (switching B cell complex subunit SWAP70)
- SYNPO (synaptopodin)
- SYNPO2L (synaptopodin 2 like)
- TMOD1 (tropomodulin 1)
- TMOD2 (tropomodulin 2)
- TMOD3 (tropomodulin 3)
- TMOD4 (tropomodulin 4)
- TMSB4 (thymosin beta-4-like)
- TWF1 (twinfilin actin binding protein 1)
- TWF2 (twinfilin actin binding protein 2)
- VASP (vasodilator stimulated phosphoprotein)
- VIL1 (villin 1)
- VILL (villin like)
- WAS (WASP actin nucleation promoting factor)
- WASF1 (WASP family member 1)
- WASF2 (WASP family member 2)
- WASF3 (WASP family member 3)
- WDR1 (WD repeat domain 1)
- WHAMM (WASP homolog associated with actin, golgi membranes and microtubules)
- WNT4 (Wnt family member 4)
